cytoplasmic vesicle part
Homo sapiens, Harmonizome dataset COMPARTMENTS Curated Protein Localization Evidence Scores

Any constituent part of cytoplasmic vesicle, a vesicle formed of membrane or protein, found in the cytoplasm of a cell. (Gene Ontology, GO_0044433)

Set type: cellular component
Association: protein-cellular component associations by integrating evidence from manual literature curation
Measurement: association by literature curation

Genes (396):
CLTA, SNX9, BACE1, ECE2, TNK2, MARCHF8, HIP1, MARCHF1, AP1M1, AP1M2, CSPG5, DMBT1, TYRP1, GPER1, RHBG, GABRA2, SNX5, ATP6V0A1, DIPK2A, ARHGAP21, SERPINA5, DAB2, SNX33, TMED7, TMED2,
ABCC4, NCALD, TMEM67, ITM2B, HTT, ZNRF2, SYN3, PHLDA1, COPB1, SELP, AP2A1, SNX6, AP1S2, AP1S3, SREBF2, COPG2, COPB2, SNX17, SNX18, SPARC, DBH, AP3S1, COPZ2, COPZ1, SEC24C,
SEC24D, APPBP2, RASSF9, SPPL2A, SPPL2B, RAB7A, DTNBP1, SREBF1, SEC13, VAMP2, SMAGP, LAMP3, LAMP2, DENND4C, TICAM2, SEC31B, SEC31A, AP2S1, VOPP1, YKT6, RAB21, ANXA3, GPRC5A, GPRC5C, AFTPH,
GPHRA, AP1B1, OCA2, C2CD5, VMA21, IL15RA, SYT1, ATP10B, GPR143, SLC18A2, SLC18A1, SLC17A5, HIP1R, AP2M1, CYLC1, AP1S1, RAB11FIP1, ICA1, VPS54, CEMIP, AP1G2, MYO6, ZDHHC17, SCYL1, SPPL3,
CLTB, VPS53, FASLG, GPHRB, AMPH, SYT4, MYOF, RILP, SYP, CALY, CLIP1, CD74, RAB26, F8, AP1G1, LEFTY2, TGFB1, LTF, RPS27A, FMN2, F5, SERPINA1, CA4, HLA-DRB3, INS,
TOR1A, THBS1, TGFB2, HSP90AA1, MYO5B, HBB, TBC1D4, OTOF, FN1, HLA-DRB5, HLA-DRB4, HLA-DRB1, HSP90B1, PLG, ALDOA, CD207, SEC24A, PI4KA, SEC24B, HSPA8, NOSTRIN, SERPINF2, CD63, MDM2, COPG1,
GCG, PPBP, SRGN, NECAP2, SEMA4C, MCFD2, TRIM72, TGFB3, CLTC, STING1, POMC, KNG1, CLU, RAB11A, FCGR1A, RAB11B, FCGR1BP, VEGFD, WASL, SCGB3A2, RAB11FIP2, LMAN1, SCG3, GIP, HBA2,
ACR, ZDHHC13, DNAJC5, GJA1, ATP6V0E2, ATP6V0E1, DNM2, CD9, ARFGAP1, ALB, COLEC12, CD163, SERPING1, SEC23A, SLC30A5, SLC30A8, CACNG4, GRIA1, GRIA2, EQTN, ITPR1, COPA, COPE, YWHAZ, HSPH1,
VAMP8, HLA-DPB1, RAB3A, GHRL, RAB14, RAB13, RAB10, GAS6, HGF, HLA-DRA, SERPINE1, SCARB1, A2M, EGF, CACNG2, HBA1, VAMP1, ATP6V0A2, TMED3, TMSB4X, CUZD1, AP2B1, SCARF1, IGF1, IGF2,
MSR1, HLA-DQA2, HLA-DQA1, FGB, FGA, FGG, ITGB3, SLC17A8, TF, SLC11A1, TCIRG1, HPX, ATP6V0A4, LDLR, AP2A2, APP, B2M, SPIRE2, SPIRE1, AQP2, AQP6, PF4, CAMK2B, CAMK2A, CAMK2G,
CAMK2D, SLC32A1, ADAM8, TH, GRIA4, HLA-A, HLA-B, TIMP1, CFD, PCSK1, PCSK2, MARCO, SYT2, SLC17A7, SLC17A6, SLC18A3, TMEM163, LNPEP, HLA-DQB2, HLA-DQB3, HLA-DQB1, HLA-G, HLA-F, ACTN2, YWHAE,
YWHAG, YWHAB, YWHAH, YWHAQ, PROS1, DEFA1, DEFA3, DEFA5, VWF, UBA52, DEFA1B, ARCN1, CALR, ACTN4, ACTN1, ITGA2B, APOE, CACNG8, ATP6V0D2, SAR1B, VEGFC, PDGFA, VEGFB, LAMP5, ATP6V0C,
ATP6V0B, NOS3, UBC, UBB, F13A1, SFN, RAB8A, VEGFA, TMED10, KIF1B, CACNG3, SGIP1, APOA1, MMRN1, WNT5A, HYOU1, RALA, DLG4, SYNRG, ARRB1, CD36, ATP6V0D1, HRG, EXOC3, RAB8B,
APOB, GAD2, FZD2, PDGFB, ROR2, CYBA, CYBB, HLA-DPA1, CPE, ZP3, CAV1, STAB2, STAB1, HP, FZD4, GRIA3, SH3GL2, HLA-C, HLA-E, GAD1, FZD5, PICK1, SYNPR, SYPL1, SYPL2,
VAMP5, AHNAK2, TEKT3, USO1, SCAMP1, PCSK4, ZG16, TMEM190, IFT88, KCNQ1, FLOT2, SPACA1, STX1A, ABCA3, SYNGR1, SYT9, NECAP1, EPS15, CLCA1, IZUMO1, DENND1A, DRD2, CACFD1, SUN1, SLC30A3,
DLD, SYCN, CLTCL1, ULK1, SV2A, VAMP3, TEX101, LAMP1, RAB27A, TRIP11, RAB27B, PAM, CFTR, SNCA, RPH3AL, PI4K2A, BSG, SEC23B, CD46, EPN2, CAV2
